# guanine salvage

Organism: Pseudomonas aeruginosa PAO1
Source: Gene Ontology annotations
Aspect: biological process
Evidence codes: IBA biological aspect of ancestor

Any process that generates guanine, 2-amino-6-hydroxypurine, from derivatives of it without de novo synthesis.

Genes annotated directly (1):
- PA4645 (hypoxanthine-guanine phosphoribosyltransferase): involved in, IBA

Identifier: GO:0006178
Parent terms: is a purine nucleobase salvage; is a guanine biosynthetic process
